# glioblast

Organism: Drosophila melanogaster
Source: Alliance of Genome Resources curated wild-type expression

Progenitor cell that gives rise only to glial cells and not neurons (Hartenstein, 2011).

Genes expressed here (7):
- pros (prospero): (embryonic stage, RNA in situ) PMID:1673362
- gcm (glial cells missing): (embryonic stage 14, in situ reporter) PMID:10603342; (embryonic stage 13, in situ reporter) PMID:10603342; 7 more
- repo (reversed polarity): (embryonic stage 9, RNA in situ) PMID:7926782
- elav (embryonic lethal abnormal vision): (embryonic stage 11, RNA in situ) PMID:17994541; (embryonic stage 12, RNA in situ) PMID:17994541
- myo (myoglianin): (embryonic stage 11, northern) PMID:10446278
- ftz (fushi tarazu): (embryonic stage 10, immunohistochemistry) PMID:2892267; (embryonic stage 11, immunohistochemistry) PMID:2892267; 1 more
- crn (crooked neck): (embryonic stage 15, immunohistochemistry) PMID:17178401; (embryonic stage 12, immunohistochemistry) PMID:17178401; 3 more

Further genes annotated to more specific terms (3):
- Spc105R (Spc105-related)
- klu (klumpfuss)
- mir-124 (mir-124 stem loop)

Identifier: FBbt:00005145
Synonyms: glial precursor cell
Parent terms: is a neuroblast
Child terms with annotated genes: embryonic glioblast (4); longitudinal glioblast (1)
